# GOBP_BONE_GROWTH

Organism: Homo sapiens
Source: MSigDB 2026.2.Hs, GO biological process

bone growth

Members (19):
NPPC, EVC, LEPR, POR, CTDSPL2, OSTN, ATF2, FGFR3, TSKU, FBLN5, PRKG1, DDR2, NPR2, RARG, CER1, SOX9, LEP, STC1, FGFR2

Exact source: GO:0098868
